Organism: Drosophila melanogaster
Source: FlyEnrichr library GO Biological Process GeneRIF
Set type: genes linked to the term through PubMed papers that mention both

Genes (16):
- Osi21 (Osiris 21)
- Rme-8 (Receptor mediated endocytosis 8)
- Ser (Serrate)
- numb (numb)
- Dap160 (Dynamin associated protein 160)
- Rab11 (Rab11)
- Pvr (PDGF- and VEGF-receptor related)
- Chc (Clathrin heavy chain)
- mop (myopic)
- Egfr (Epidermal growth factor receptor)
- N (Notch)
- sra (sarah)
- Delta (delta)
- lqf (liquid facets)
- Synj (Synaptojanin)
- BicD (Bicaudal D)

Gene list: regulation of endocytic recycling (GO:2001135)
